# ABC-type oligopeptide transporter activity

Organism: Candida albicans SC5314
Source: Gene Ontology annotations
Aspect: molecular function
Evidence codes: IBA biological aspect of ancestor; IEA electronic annotation

Catalysis of the reaction: ATP + H2O + oligopeptide(out) = ADP + phosphate + oligopeptide(in).

Genes annotated directly (3):
- MDL2 (Mdl2p): enables, IBA
- MDL1 (ATP-binding cassette permease): enables, IBA
- HST6 (ATP-binding cassette alpha-factor transporter): enables, IEA

Identifier: GO:0015421
Synonyms: ABC-type oligopeptide transporter; ATP-dependent oligopeptide transmembrane transporter activity
Parent terms: is a oligopeptide transmembrane transporter activity; is a ABC-type transporter activity
